TFAP4 (transcription factor AP-4)
Homo sapiens, ChEA3, GTEx co-expression library

Content: the 300 genes whose expression follows the factor's most closely across GTEx samples

Co-expressed genes (300):
EXOSC2 ZNF282 DDX55 GPATCH1 NVL NOP14 NLE1 C1orf35 FANCG IMPDH2 AFG2B TIGD5 ZNF581 TRIM65 ZSCAN22 RPL18A FBL KDM2B NOB1 RCE1 CTCF HDAC3 ZNF317 EXOSC5 GTPBP3
ZNF786 SF3B3 NOA1 RPL29 PALB2 RPS5 DDX31 TAMM41 DNAJC9 NR2C2AP NFE2L3 JMJD7 REXO4 TARBP2 GPN2 ZNF526 RPS15 RIN1 MYBBP1A RPS21 SART3 ZNF7 VPS33B CNOT2 ALG6
MEN1 KICS2 EIF3D ZNF324B NAT10 RPS2 FBXO48 SETD6 KDM4C CCDC137 ZNF598 AKIRIN1 RRP1 NELFA SAFB ZNF284 MCM3AP-AS1 CXXC1 ZNF530 CCNF FSAF1 TCHP SSRP1 SNHG1 YDJC
ZNF296 PUSL1 RTL10 RPS28 LTO1 PRPF6 PAXIP1-DT GTF3C5 TM9SF4 NOC2L IFNLR1 RBBP5 MAP2K7 LRRC45 TSEN54 CDC42BPG MUTYH RACK1 ZNF816 PLA2G4B SLC12A9-AS1 PAXIP1 DKC1 SYTL1 FBXL6
DHPS ZBTB24 ADAT3 KDM4A PSMG4 TP73 PLEKHA3 RPS6KB2 TPRA1 RPL36 ZBTB33 TET3 RPL36A ZNF550 ZNF485 WDR74 RPS19 PSMG3 DLK2 ZNF749 PROSER1 USP3 ZW10 PRPF19 PMS2
EEF1B2 CDCA4 OSBPL2 TREX1 TP53 RINT1 CHD8 SPSB3 RPL18 NOL9 KTN1-AS1 EXPH5 PPAN CENPP RNF113A ABT1 IMPA2 MRPS34 AASDH ANKZF1 ZCCHC8 COX10-DT RCC2 ORC5 CYB561D1
BCAP29 PDIK1L QSER1 PIH1D1 TAS2R5 AMMECR1 ZNF430 ZBED4 ZNF416 MGME1 RSL1D1 RPS6KA4 NAA16 PKIG PINX1 SLC35F2 TNK1 MYCL RNF14 GTF3C2 APRT COX19 RPL35 PRDM10 PLCH2
UTP14A NXPH4 ZNF524 EIF2B1 RPL14 ZNF202 FAM177A1 STARD5 ZNF696 SMARCD2 CLN6 ARFGAP2 DDX54 CACTIN ABCA5 WDR89 TRMT44 AARS2 EIF2B5 NOL11 TCF19 RAB40C DEGS2 TSNARE1 SNRNP48
GMEB1 PLPP6 MED6 RPL12 LEO1 TNFRSF25 GNB1L ZFP64 WDR18 SMG1 RPL23A TRIM11 NOP56 MREG RPS13 FAAH2 TRAF7 FANCE RFC2 EFNA4 SPOUT1 HINFP WDR36 INTS4 ZNF16
PA2G4 NOM1 INKA1 DDB2 ZSCAN25 SRP68 WFIKKN1 GPHRB FIGNL1 GATC IMP3 HPS4 MXRA7 HDGF DMWD YJU2 HDGFL3 PRPF39 DNAJC17 LIG1 VPS51 NUBP2 EEF1G RPLP0 GTF3C4
ERCC5 DNMBP TRIT1 EIF4B POLR1D PQBP1 NOP53-AS1 TTC9C CCDC22 DDX49 DFFB RPS18 EPHB3 WDR4 ZNF777 DCAF4 LCORL INTS5 TMEM68 PLEKHG5 GRWD1 TRIM62 EPB41 EIF3F DHX37
NAA25 RPL8 PES1 RAB28 MTMR1 AGAP2-AS1 ZNF726 NRG4 INCENP RPL39 RPS29 PRR14L TLCD3A RCCD1 PUS7 CTU1 P2RY11 XPNPEP1 POLE3 ZNF619 GID8 EIF3L AXIN1 CCDC92 ZNF785
